Relations of Homo sapiens KCNK16 in MSigDB transcription factor motif sets, through Pathway Commons

KCNK16 has its expression controlled by FOXA1; GFI1; MYOD1; TCF3; ZEB1.